Compound: mesna
Species: Homo sapiens
Database: DSigDB
Evidence: approved drug, ChEMBL activity

Targets (1):
- MAPT (microtubule associated protein tau): Potency 22387.2 nM
